# protein localization to cell leading edge (GO:1902463)

Organism: Drosophila melanogaster
Source: FlyEnrichr library GO Biological Process GeneRIF Predicted zscore
Set type: genes predicted for the term from their co-expression with genes already linked to it

Genes (65):
Ptp4E, Rbcn-3A, PDZ-GEF, disp, rhea, mask, PlexB, Itpr, Src42A, Mi-2, Ptp10D, Nrx-IV, kis, Dhc64C, Lrrk, mTor, Kdm2, EcR, kug, DIP2, Ptp69D, Csk, RhoGEF2, Nup153, rno,
E(bx), sdk, Rok, tud, DCP2, N, east, spen, enok, par-1, Sik3, Dys, Bruce, poe, Sec16, Rme-8, Sos, psq, Pcf11, PlexA, shn, eIF4G1, RasGAP1, klar, Hcs,
Nipped-A, Slik, Nup98-96, scrib, skd, rictor, Polr2A, dlp, Girdin, alpha-Spec, l(2)gl, trio, Dcr-1, Tnks, wnd
